Phenotype: antler
Species: Drosophila melanogaster
Database: FlyBase phenotype annotations (phenotypic class, or the anatomical structure affected)
Description: Thin, elongated, antler-shaped, bilaterally paired synaptic neuropil domain spanning from the inferior bridge to the inferior edge of the superior lateral protocerebrum. It runs through the space between the protocerebral bridge and the fan-shaped body, along the medial surface of the medial antennal lobe tract.
Identifier: FBbt:00045039
Synonyms: ATL
Parent terms: is a synaptic neuropil domain; part of inferior neuropils

Genes whose perturbation gives this phenotype (1):
- inc (insomniac): inc<f00285> PMID:38498719
